BCL6 (BCL6 transcription repressor)
Homo sapiens, ChEA3 tissue library, lymphatic

Content: genes co-expressed with the factor in samples of this tissue

Co-expressed genes (300):
TLR5, MMP2, OSCAR, DCAF12L1, TPD52L1, RTN1, RBM11, RHOQ, ETS2, AC003973.1, CREB5, GATA6, DPRXP2, TNS1, CSF3R, ANKRD34B, NPY1R, PADI2, OR2AJ1, ZMIZ1, PRIMA1, TAS2R40, OR5G1P, RP11-652G5.2, ANKDD1A,
AMIGO2, RYBP, NFE2L2, RP1-161N10.1, LYPD6B, MMP11, OR52K3P, FBLN5, FIGN, CDC42EP4, RP11-585F1.6, USP32P1, PALLD, RP11-1053O12.1, IL1R2, RPRM, SHOX2, LRRC15, TIMP3, SAMD12, TRIB1, SLC11A1, CLEC5A, CEBPD, CD36,
MEIS1, USP2, CSGALNACT2, EGR3, VNN1, RSPO3, CTD-3187F8.15, POLR2KP1, TMTC1, HPSE2, ADRA2C, TAS2R62P, IBSP, KCNK15, KLF9, GLUL, CEACAM8, RP11-313C15.2, PCDHB17P, ASPN, IGHD3-9, SYNDIG1, ADAMTS2, RP11-3B12.4, PDGFRA,
RASL11B, OR5G5P, SORL1, ANGPTL2, GPNMB, PPP2R5A, CRABP2, CCDC68, ACSL1, JDP2, OLFM4, AQP9, USP53, VSIG4, SEMA3D, CRISPLD2, RP1-229K20.5, BTNL9, LUM, RGS21, APOBEC1, DOK5, RP13-228J13.6, RP11-433C9.3, CPED1,
MTCYBP23, AC130360.7, GPR27, SRF, POU2AF2, DEFT1P, SLC1A3, EFHD1, ADORA3, COL8A2, PTGS1, DEFA3, EIF4E3, MAMDC2, MTND5P32, ZFAND5, SLITRK2, NUDT10, SERPINA9, FOSL2, LIPI, CEACAM4, IGHVII-60-1, RP11-809H16.3, PRKCI,
AEBP1, ZBTB7C, HSPB8, RNF183, SIAH2, ATL2, SPECC1, RP11-96K14.1, CCDC3, MAFB, LGALSL, CORO6, OR5G3, PITPNM3, WNT2, POGZ, ID4, TNXB, RBMY1A3P, SOCS3, TBXT, MYBPC1, MS4A3, COL11A1, DVL3,
NFIL3, CMAHP, SERPINA12, TMED10P2, CCDC85A, CTD-2557P19.4, PRELP, OLFML2A, KLF14, DEFA1, TEAD3, FAM9C, RP11-49G2.4, FCGR3B, SSC5D, NKX6-3, FOXO3, PROK2, STXBP6, LRRK1, KLF4, EMX2, PCDH7, S100A8, CCL11,
RPS23P10, HIRAP1, LARP4B, TRPC1, ADRA2B, MYO5BP1, THBD, SLC16A9, RERG, AKAP19, KDM3A, ITGB4, RP11-335M9.1, SEMA4A, MPP7, TRBV29OR9-2, WSB1, DAPL1, DPEP3, PEAK1, MCL1, APCDD1, EPPK1, NAIP, SPPL3,
CTCFL, SLC38A11, EPHX3, KLK10, DPYSL3, WT1, ANGPT1, PBX1, MXRA5, UBL3, LRRTM1, KLK8, MAP3K7CL, MXRA8, RNF149, CSRNP1, RP11-848G14.5, CTSK, PDK4, RND3, RP11-259P15.4, MAG, FGF18, SPINK8, PHF10,
MFAP5, ESYT2, VSTM1, PXDNL, RGMA, IGHD3-16, ESR1, SNX5, GAS1, RP11-676B18.2, M1AP, SRSF5, MS4A12, AADACL4, CTDSP2, LONRF1, PCDH17, RNASE1, CYP4Z1, INSR, RPL26P9, PLAU, C1QL4, IGHD3-3, CCDC140,
OR5BP1P, IFRD1, NME8, C5orf46, RP11-112L18.1, RP13-585F24.1, CCNG1P1, TACC1, CCL8, NHS, DUSP29, SH3BGRL, TXLNG, ERICH4, CSRNP2, SCGB2A1, NTN1, IRAG2, TPBG, PPRC1, SLC34A2, C1QTNF1, CTD-3105H18.4, ARGLU1, ASXL1,
EMILIN2, AC108448.2, TGFBR3, SOFU1, RBBP6, DPT, SMARCD3, KCNN3, GPR26, CXCL12, SAMD4B, RNFT1P2, C2CD2, CDK16, OR7E28P, TAS2R6P, KCNJ11, NEUROG2, DACT1, ZNF204P, ADAMTS5, FAM184A, LEMD1, RNF180, CASP5
